# regulation of mitotic centrosome separation (GO:0046602)

Organism: Mus musculus
Source: miEAA, GO Annotations indirect mature

microRNAs (26):
- mmu-miR-466a-3p
- mmu-miR-362-3p
- mmu-miR-466b-3p
- mmu-miR-466p-3p
- mmu-miR-466n-3p
- mmu-miR-5101
- mmu-miR-1896
- mmu-miR-129-1-3p
- mmu-miR-297b-3p
- mmu-miR-466f-3p
- mmu-miR-466i-3p
- mmu-miR-466c-3p
- mmu-miR-425-5p
- mmu-miR-669m-3p
- mmu-miR-466o-3p
- mmu-miR-15a-5p
- mmu-miR-329-3p
- mmu-miR-466m-3p
- mmu-miR-466d-3p
- mmu-miR-129-2-3p
- mmu-miR-467g
- mmu-miR-1b-5p
- mmu-miR-124-3p
- mmu-miR-466e-3p
- mmu-miR-1843a-5p
- mmu-miR-129-5p
